Organism: Homo sapiens
Source: Harmonizome dataset TISSUES Text-mining Tissue Protein Expression Evidence Scores
Set type: tissue
Association: protein-tissue associations from automated text-mining of biomedical literature
Measurement: association by text-mining

Genes (3236):
CDH1 BMP4 SHH TGFB1 FN1 CDH2 BMP2 FGF10 CD34 FGF1 MYOD1 FGF8 NOG MSX1 ZEB1 RUNX2 MNX1 MYF5 PAX3 SOX9 NOTCH1 PDGFRA CD44 FGF4 MSX2
PITX2 TWIST1 TNC CHRD FGFR2 MESP2 BMP7 TBX6 KIT LFNG WNT3A ZEB2 NANOG HES7 ALPL ALPP ALPG FGF7 PAX2 BGLAP THY1 SMAD2 IHH MYOG SNAI1
FGF2 MET FGFR1 PAX9 GLI1 WNT11 GATA4 ACAN PAX1 NES TGFB3 MESP1 GLI3 SOX2 HMGA2 SP7 SIX2 PTCH1 TGFB2 CDH11 WT1 HOXD13 WNT1 TBX18 PROM1
TBX5 SNAI2 FGF9 FOXF1 ZP2 DLX5 WNT5A S100A4 TWIST2 MCAM UNCX ISL1 SMAD3 HBA1 DKK1 TP53 FST HOXD11 HBA2 COL2A1 SIX1 LEF1 MMP2 LEFTY2 MYF6
PDGFB VEGFA SOX17 WNT7A FGF3 AKT1 HNF4A BMPR1A SMAD4 GFAP FOXC1 HGF EYA1 PAX7 GLI2 EWSR1 GDNF FOXC2 B3GAT1 BARX1 TBX1 OTX2 IGF1 PCNA ALX1
ENO2 VCAN EPHB3 TBX4 CDX4 DES WNT6 HOXB1 TCF21 FOXA2 KLF10 MECOM DLL3 DLL1 SPARC SPP1 MEOX1 SALL1 SMO MMP9 CCN2 FGFR3 ANO1 OSR2 SPRY1
WNT7B FRZB LEFTY1 RUNX1 TJP1 IBSP CXCL12 TGFBR2 HOXA13 PPARG TBX2 FOXH1 GLB1 HOXB7 CD24 PTHLH GATA2 ALX4 AFP HOXB4 HAND2 CDH5 NKX2-5 SMAD5 NCAM1
CD68 F8 EGFR IGF2 PDGFRB ALDH1A2 SFTPC CALD1 KIAA0586 WNT9B HOXB5 HOXA11 WNT10B FOXL1 EN1 JAG1 DSPP KLF4 HES6 KRT8 AMELY MSGN1 VIM AR HOXA2
AMELX EPHA4 FGFR4 LMX1A INS WNT2B FOXD3 GATA6 BMP6 LBX1 COL1A1 MYOCD ZIC3 EFNB2 SMAD7 KDR DCN FZD7 LAMB2 MEF2C KRT18 FOXD2 NOTCH2 ZIC1 CTNNB1
NID1 HEY1 TBX20 WNT2 WNT5B KRT7 TAGLN NGFR NOTCH2NLA EOMES LMO2 SOX5 HRAS SRC AXIN2 FZD1 SOX10 FOXF2 EN2 SOX6 SRF GREM1 CCND1 HOXB6 RAC1
BMP3 HOXD4 SMAD9 CITED1 SFRP2 CYP26A1 WIF1 STX2 ERBB2 RAC3 ESRP1 AMHR2 SRY HOXD12 FRAS1 GATA5 KRT19 SDC2 GJA1 MB GDF5 ESR1 STAT3 PAX6 LHX1
ACVR1B FUT4 HOXA9 FLT1 AMBN SMAD6 WNT3 MDM2 PTCH2 RBPJ TAL1 HEY2 EFNB1 HAS2 SDC1 FGF6 POU5F1 ETV4 HOXC8 SIX4 OSR1 LRP5 ITGA5 HOXA5 TIMP2
MTOR FLI1 LMX1B FGF23 ETS1 VCL HOXB3 ETV2 VWF NODAL FOXP2 ALK BGN JUN FBN2 MMP13 CDX1 MYEF2 TGFBR1 FSTL1 VCAM1 RET BMI1 JUP PGR
ILK ALX3 LRP6 CDX2 COL1A2 BMP5 SFRP1 DLX6 MMP14 ID1 PTH COL10A1 NRAS MMP1 DLK1 TIE1 DSP MYH6 DCAF6 PTEN DKK2 HOXA3 NF1 RIPPLY2 NKX2-1
SPRY2 HOXB9 KRAS KRT5 SYP TBX15 RARS1 BMPR2 EMX2 SOX1 ACTC1 ITGA8 CDC42 HOXC6 KRT14 WNT9A MYRF TNMD HOXB8 ACP3 ADAM33 NGF CDKN2A POU5F1B NOTCH4
TRPS1 EYA2 CNMD ITGB1 PTN TIMP1 MDK POSTN IL1B DUSP6 FOXM1 IRX3 CYP26B1 FREM1 RUNX3 MMP3 WNT10A ID2 SEMA3A HNF1B NOTCH3 TNF NEDD9 ALB PITX1
RARB HOXA4 MKX EPCAM FOXRED1 NR2F2 PRRX1 PDGFD SOX11 ANGPT1 PLAG1 ERBB3 LYZ POPDC1 LHX6 TF IDH1 PDGFC DICER1 CDK4 LHX8 GDF1 IGFBP5 SOX4 KITLG
PINX1 HIF1A FREM2 GDF11 RARG SHOX2 IGF1R WNT16 CTNND1 MMP8 FGF20 IRX1 HHEX FOXJ1 ACTA2 PCDH8 EZH2 MIXL1 BMPR1B ZFPM2 HOXD10 H3-3B H3-3A ZIC4 NRARP
PXN H3-7 GDF6 CLDN7 MIB1 SFRP4 RIPPLY1 PTGS2 SOX3 FREM3 LBX2 FUS SHISA2 LOX SS18 SOX12 SMARCD3 FGF5 ABCG2 OCLN MESD COMP CYP26C1 HOXD1 SEMA3F
SOSTDC1 SIM1 PROX1 QRSL1 MITF MLANA FGF19 AXIN1 FMN1 NTF3 ALCAM ACVR1 HHIP KIF26B GBX2 TERT NKX2-2 OTX1 ACTA1 MYL1 TYRO3 SDC4 HLA-G HDAC9 CITED2
EPHB2 TNFRSF11B GDF7 DLX3 ADAMTS20 MYL12B TBX3 IL6 ICAM1 ETV5 PDGFA FSCN1 GPC3 EPHB4 SERPINH1 SKI ZHX2 PAX8 ESRP2 HAND1 CD9 NECTIN1 IGFBP3 MEF2A HDAC1
MEOX2 RFNG PLAU MRC2 EPHA3 TSPAN31 MSC THBS2 WNT8B IL1A HAPLN1 CDC42SE1 NRP1 TBX22 ZNF431 TTN KERA DNM2 PBX1 ARHGAP22 ERBB4 ALDH1A3 TNNT2 NEO1 DVL1
AXL PRTG FIBIN NAB2 DLX1 VGLL2 PDPN POU3F4 NPAT HOXA1 HES5 FOXQ1 HOXC11 FOS HBEGF LAMA5 CDKN1C GSK3B DOCK3 GPC4 LRRN1 RB1 SDC3 ROCK1P1 DUX4L4
DUX4L9 DAG1 ELN GATA3 CCN1 ROBO2 LMBR1 THBS1 SMARCB1 SLAIN1 CDH6 GAS1 SUZ12 GDF2 DMRT2 HOXD9 NPHS1 CDKN1A CDH4 SEBOX TP63 FGF17 PCDH11Y FZD2 CLDN1
FZD8 CRABP1 BMP1 ID3 MSTN PTPN11 AMH FZD4 LUM TPM1 CASP3 DLK2 FOXN1 FBLN2 SMURF2 FLT4 FOXA1 DNTT WWTR1 PCDH11X MAPK8 HLX DKK3 IGFBP1 TSC2
PITX3 ACVR2A MMP7 CHD9 FBXL14 OGN LPL IGFBP6 SCUBE1 RBP1 HMGA1 HOXB2 PLG SCUBE3 MAFB ROCK1 TNFSF11 KDM6B SOST MIR21 CRABP2 TUFT1 ZIC2 SPRY4 SUSD2
FABP4 FBN1 CSF2 FOXG1 FOXI2 NEUROG3 LGALS4 FOXO4 FBLN1 HMX2 NEUROG1 RECK HOXC10 DAND5 UPK3A VGLL3 CXCR4 JAG2 SEMA3D DZIP1 EXT1 KLHL9 TMEM198 ADAMTS9 SNAI3
MKI67 LGR5 TFAP2A ETS2 CHGA GCG STC1 SOX18 DNMT3B NTN1 DNAH8 EDN3 MYH11 ACTG1 DHH CD99 TEF CCN5 DAZL MRTFB NFATC1 EDA SCX IVL BDNF
SGPL1 GFPT2 GRAMD1A HNF1A FZD9 SCGB1A1 SCUBE2 TLE1 FSCN3 LATS1 KIF3A DACT2 CCDC117 POFUT1 IGFBP2 ENG PAX4 PCOLCE CRIPTO HMX3 EIF5A2 SOX8 FSCN2 WFDC1 EBF1
IGDCC3 MYL3 PTPRC SMARCA4 RDH10 ELAVL3 HSD3B1 NRTN ASCL1 KLF8 THBS4 HOXC9 ACHE MIRLET7D ENAH NR5A1 CALB2 DACT1 KRT20 CECR2 HECTD1 ADAMTS5 DMRT3 KRTAP1-5 SSX1
HOXA7 POU3F3 SPON1 CTDNEP1 ZYX ELSPBP1 LAMC1 FZD6 LMNA SPRR2A CFD BSG VDR ITGAM BARX2 TCF4 NET1 MOSPD2 CLDN4 WNT8A ELF5 NID2 SMURF1 FZD10 PLXNA2
OTOS EDN1 PRKAR1A YWHAE FRY PTF1A RSPO2 CTTN CD4 EMILIN1 NPNT OSM MIRLET7C MIR203A MATN1 FRS2 FOXI1 JAZF1 ACTB COL14A1 MAP4K4 TENM1 CCL2 ITGA2 EPHA7
ITGA6 HMX1 CD3E CAV1 MUSTN1 ONECUT1 BCOR HOXA10 FAM180A DUX4L8 LGR4 ELAVL4 INSL3 SIX3 ITGA3 CREB3L2 PSMA7 PBX2 GPC5 COL11A2P1 RSPO4 PGF EBF2 VEGFC AREG
S100A9 MAPK3 PTH1R PRRX2 WRN MAML3 CTSK NEUROD1 ESR2 SALL4 MIER1 COL26A1 RASAL2 ETV1 SPRED1 BAX MYMK PPHLN1 SEMA3E FURIN NKX2-8 SST VANGL2 AQP5 LMCD1
GJC1 OTOR CDKN1B TGFBR3 CER1 CREB1 LYVE1 TSPO TCF15 ACVR2B KRT15 MLIP NUTM2A BMPER AHR NKX2-3 TLE4 TFRC ACTG2 ITGAV LHFPL6 ZIC5 LDB1 GMNN SEMA3C
IVD IRX6 BTF3L4 NR3C1 MIRLET7B CD248 SFTPB MBTPS1 GFRA3 FGF16 NUMB DRAP1 FUZ BHLHE40 SERPINE1 NRP2 RBP2 FBLN7 DACT3 CRIM1 VGLL1 FLG CDH22 PTGER4 ROBO1
MUC1 MSLN FOSL1 DACH2 STK36 TM4SF5 TRIM33 RHOU SMAD1 SETDB1 HMCN2 KRTAP2-3 SHF ANGPTL4 MYOM2 ELAVL2 FLRT3 COL13A1 CZIB GJB6 DVL2 GJB2 ITGA11 STK11 CSRP1
ZNF84 EDNRB CEBPZ PAGE1 PKD1 HIPK1 KLF6 UTF1 RASIP1 IFT88 AFDN ZCCHC24 UNC45B PCSK6 PKDCC MAF TRAF4 SIM2 DPP4 RFTN2 ACVR1C FMOD DDIT3 HOXC13 LTBP1
AGO2 LTBR GAPDH FAP CCND2 ITGB4 FLT3 LHX9 MAPK14 SMOC1 WLS PLXND1 TLX1 LEP COL5A2 TH DMD HDAC3 ADAM19 SI SELENOH SMAP1 TMSB4X NF2 NKX3-2
SLX9 CLMP PRDM1 NFIC LGALS1 REL CLDN3 FGFRL1 ERG SPON2 CHRDL1 ATOH8 DLL4 COL5A3 BCAR1 FOXN2 TJP3 RTF1 HGFAC HS6ST2 MYB DDR2 BCL2L13 TRAPPC6B EPHA2
PGM1 ANK1 TLNRD1 KRT12 NTF4 TAT MAB21L2 LOXL2 DCHS1 SIX5 EVL MYL2 ZNF467 CYTL1 EDNRA SSX2B WNT4 ANKRD13A HACD1 NEFH CFAP65 IL3 GPI MIR145 RBFOX3
ZFP42 NDN SLC2A1 USP6 ENAM FOXP4 HES3 YY1 CELF1 CD38 CALCA LRP2 POPDC2 EZR COL11A1 ITGA4 PHLDA2 MGP CEBPB FAM53A TEK SATB2 MEF2D SP1 ADAM10
FBXW4 YAP1 SMTN PRKN NEUROG2 TNNI3 VASP PRC1 NTN3 EED EGR1 ANGPTL2 TFE3 TIMP3 IRX2 EMB HSP90AA1 INHA SOWAHA CCR4 IDO1 OLIG2 AGTR2 TGM2 MARK2
EAF1 RHPN2 AKAP12 ADAM12 COL7A1 FERMT1 PSPN RYBP BCL2 PCDHB3 PRICKLE4 PYROXD2 NSUN6 PTPN12 JAK2 REEP4 NR6A1 VSX2 PTP4A2 TIAM1 SNRPN NTRK3 SP8 HOXB13 SOX15
KRTAP2-1 LINGO3 INHBA GJB1 CUX1 HSPA4 SEMA4B NKD1 PDXK FAM133B SFRP5 GCM2 RHOA MEPE COL18A1 TENM4 IDH2 SIRT1 BAMBI SMARCA2 HS6ST1 GDF3 RELA QNG1 HSPB8
SHOX CSN1S1 SEMA5A HOXD8 HOXA6 PROS2P MIER3 GRHL2 LHX2 LSP1 MMP15 VEGFB SERPINA1 PAK2 ITGA10 MST1 CXCL13 MTERF4 CDH13 NSUN3 NSUN4 CEBPD ERICH1 ANGPT2 SUPT3H
UBR4 ROS1 KRT10 CLEC2A CNBP CEMIP2 RNASEH2A VAX2 CCND3 COL6A1 DOCK1 COL11A2 MAML1 KLK3 ST18 APLNR PEAK1 ITGB3 ARHGAP24 CUBN PTPN3 CD163 PRG4 KAZN TEAD2
PTBP1 WEE2 NEFM ARTN DSTYK IRX4 TAB1 POU3F2 PSEN1 KIF27 TFG FOXO1 ANXA2 APCDD1 NELL1 TSHZ1 SCARB2 MEIS1 TSHZ3 SUFU TMX2 SERPINE2 MYOT SYNPO PBX3
CTR9 TMEM88 DNMT3A PTPRD SENP7 PTPA SFXN4 EFNA2 C1S GLIS1 NMI RFX7 ELAVL1 EPHB1 HEYL CTDSPL2 CSF1R P3H1 CDK6 SGCA FERMT2 HLA-C DVL3 ZKSCAN8 DPPA3
CCN6 ARHGAP5 KDM6A TLE3 THBD PLXNB2 WDR18 ANGPTL1 CXCL8 JUNB KRT17 NSUN7 SELENOI HYAL2 POMC STRA8 CLDN5 LIN28B OARD1 ZSWIM5 CCR2 CAMSAP2 DRAM1 ESAM CIBAR1
FAT4 PODXL SMUG1 KRT13 RSPO1 LCLAT1 CD164 BCAR3 PIK3CA FLRT2 SAMD7 AGBL2 CD36 CDH16 COL9A2 NEUROD6 KLF1 SPINT1 GOT2 PROS1 EGFL7 TG LGALS3 HDAC4 HTRA1
OTOP1 MCM8 EIF2AK3 LTF PHF14 NR0B1 PKD2 CSF1 ATM DMRT1 KLF2 EFNA1 CD40 CXCL14 CRYAB LIMCH1 FAM53B CDK2 SLC43A1 EPC2 LTBP3 BANF1 ZNF521 SUPT6H FOXK2
MLC1 TFAP2B MC1R MIR221 MDFIC ZNF470 LPP SIN3A PTK7 PDCD4 PRDM16 FOXE1 PKP2 TGFBI PARD3 NEB EPB41 C1R HLA-B BCHE DRG2 CEMP1 COX6C RHOV SETD7
VEZF1 PRDM14 GRB2 NLK LTBP2 BSN ESRRG ARMCX1 CELSR1 TXNL4B GFRA1 FGF11 SPATA6 SP6 DSG2 ENPP2 F3 MEIS3 ANXA5 BIRC5 OTP RICTOR ENOX2 INSR MMP10
FBXL5 PLCH1 LAMA4 CDK2AP1 ARID3B KIF7 KRT1 BTRC KRT16 GADD45B FEN1 IL32 HOXC4 EFEMP1 DAB2 ACE GPC2 NR2F1 SCARB1 GOLGB1 NRK HES1 IL11 EVX1 MMP25
PI15 CGN COL15A1 CD86 FBN3 KRT3 CA2 PEBP1 NOS3 PSEN2 DZIP1L SLC39A6 ITGB5 MYLK EXT2 TYR MMRN1 SOX13 CREB3L1 MOSPD1 AZU1 CNN1 TBX10 NCAN CDC42SE2
PRKD3 MYOF PBLD PTPN14 TPBG NANOS3 NUTM2B NPAS1 ARL13B MIR10B SEPTIN9 RECQL4 GUSB HDLBP CHRNA1 LIMK1 ATF1 SELENON MMP11 GNAS GSN THBS3 EAF2 TCTN1 ATOH1
OFD1 SCRIB WEE1 SETMAR BTC TCF12 LCT SEMA6B FBL ZFTA REN AQP1 SLC17A5 MYL10 DDX39A FOXP1 TCEA3 CDH7 CTCF IGF2R TCIRG1 TRAF3IP3 PCDHG@ PTGES SLMAP
CLTC DKK4 RPS6KB1 SEPTIN5 SFXN2 BMP8A ARHGEF1 CNNM1 ZSCAN4 APOD B4GALT6 TSPAN18 RAD51B CCNE1 JUND CTSB CXCR5 FTH1 CD19 MBIP UTY F2R ITGAL LYPD6 KDM1A
STRA6 ZNF423 GATA1 PDX1 PIGF EGLN2 GRP ARX KREMEN1 SELE CTSA KRT26 SOD2 PLAT KNG1 ANG ATR CAT OLR1 SELP CADM1 TFPI NFKBIA EOLA2 CASP9
MANEA DECR1 CRP TLR4 BCL2L1 GPX1 HMOX1 SELL C5AR1 ITGA2B ICAM2 CASP8 CD46 GPX4 GPX5 ADM PTGIR F2 PF4 SLC29A1 PSMC6 CXCL10 TLR2 PTGIS RASGRP2
THPO SLC7A1 SERPINC1 P2RY2 IFNA1 AFTPH FTL MCOLN1 PUF60 DDAH2 SEPTIN2 IL4 TMED4 ATP5PF SLC7A2 GJA4 LRRN4 BPI SAMD4A PTGS1 CCL5 HEMGN NPR1 UPK3B PAPPA
GUCY2C ECE1 IGFBP7 DEFB123 CSDE1 NPPA COPS6 CSH1 METAP2 NUS1 TNFSF10 CX3CL1 CSH2 LRRC28 TNFRSF1A CLNS1A AGER BDKRB1 SLC27A3 MAEA NOX4 CD55 LRRC4C CD40LG PPP2R3C
PROCR MPO ARHGAP32 PRDX2 ITGB2 HMGB1 PTAFR COL8A2 COTL1 UNC5B PHF5A F10 DDX46 PARP1 AAMP CCL3 ENO1 F7 LPA PLCL1 PLA2G1B CXCL1 PRCP TMEM70 MOAP1
GLS2 CXCR1 COL8A1 CD79A PSME4 HJURP CX3CR1 TXN MAP2K1 AOC3 CALCRL NTN4 PDE9A BST1 FGR NT5E PYM1 HNRNPAB GCSH DNAJA4 COL4A2 F5 MUC16 LY96 THSD7A
CMA1 ENTPD2 DIO2 TRAF2 NACA LRRC4 ERMAP XIAP CD33 TCN2 ARID5B RPS24 SEPHS1 IL13 PKHD1L1 NOTO PCLAF NOS2 CDK5RAP3 NFKBIB POU2F1 GSTA4 GSTA1 F9 NCAPD3
GSTA3 CDKN2B GSTA2 DNM1 RRM1 NCAPD2 HAUS3 ARHGEF15 TYMP GCH1 COL4A3 COL12A1 ACVRL1 PRTN3 STK24 MFGE8 CD59 RPL18A APOE CEP43 HNF4G ROBO4 CDH3 CXCR2 CD5
ABCF1 AOC2 IL17F CD58 IL10 SELPLG IFNGR2 BDKRB2 AP4M1 EDN2 CD7 SPAG7 IGHV3-30 SLC49A4 LAMTOR2 PNMA1 TBXA2R PCF11 TBXAS1 SRPX2 IL2 HSPA8 UTS2 IFNG TFPI2
TNFRSF1B TLR3 IKBKB MCOLN2 FASLG KLHL27 VIPAS39 APOA1 RAB34 TUBA1A NFKBIE LBP ANPEP NAMPT PFN1 EIF4EBP1 ITGB1BP1 MGAM SOCS3 SHC2 RHOC CREG1 TNFSF15 FUT7 TCIM
CALR EVC PSMC3 SNN LNPEP ZNF175 SSPN GPER1 CR1 CCL13 GOPC CD93 ITGB8 FCN2 ITGB6 STAT1 CENPA TMED10 VPS33A CHST7 SLC6A16 MCOLN3 SHD KLKB1 DDOST
CHORDC1 CHRM3 MOCS1 ERAP1 SMARCAD1 PLXNA1 ETHE1 BAP1 SLC6A9 SYNE3 HBG2 TMTC1 CXCL5 MT2A ELANE F12 HLA-A SLC6A5 KCTD13 C1QBP HRK NR3C2 HNRNPH1 ATIC PRDX1
RAPGEF3 CP NAPSA CNDP2 RIPK2 ITGA1 STK26 SLC6A18 CD83 ADAMTS7 STRC STRCP1 MTAP HDAC2 DDAH1 CCR5 DNAJA1 SRGN PIK3CG ADSL CD80 IRS1 SLC6A17 PPARA EPOR
PPIH FLNB EPO DHDH S1PR1 RAB12 SLC29A2 SCN2A SLC6A12 STAC3 SELENOS POPDC3 TESK1 SBF2 SPG7 CYBA PSMA6 SLC6A13 NFAM1 VPS33B SLC27A6 NCOA2 ICAM3 ATP2B1 C3
ECE2 GIPC1 KLRC3 ANGPTL5 PDE4C HMGCR CCR3 NFE2L2 PPP1R15A RHD CEACAM3 CACNG4 S100B CXXC1 RIGI HSPD1 NBPF8 CEACAM8 TAP1 PDPK1 HM13 KLHL31 RBM8A GLDN TXNIP
HBE1 ADAMTS13 ADAMTS1 FOXJ3 RETN FUT6 PRPF19 ABLIM3 FLRT1 LMBRD1 IL33 PTPN9 CASP4 ZNF148 RASGEF1C PRDX5 P4HB B2M PALMD ESM1 LGALS13 CPOX PLEC SLC6A14 ST8SIA2
APOH LDLR DDX5 CD63 SPHK1 MTHFR PPP6C BIRC2 COPB2 PTGDS PDE1B MUSK OR6B2 LAMP1 CLEC4G ARL6IP1 KLRD1 CYSLTR2 CAST HDAC11 LGALS9 NBAS IL5 PDE4A MARK3
METAP1 NR1I2 DPYD APOB PLA2G4A LAIR1 AGTR1 MYO18A TSPAN4 LIPG PTGER3 CA9 MIR146A PROC CYP2C8 FOXK1 CEACAM1 TP53BP1 PLCG1 FAU DUSP5 PRL SERPINB2 MBL2 HSPA1A
HADHA COX5A AK7 CA8 SLC6A20 SLC7A3 IGHV4-39 EPS8L2 DHPS CD226 CXCL16 TRAPPC10 ABCG1 PLPP1 GLRA2 PPARD EIF4A2 YRDC MTMR2 F2RL1 FOXJ2 DDX24 PRF1 ENO3 SLC6A15
TSPAN17 ARHGAP1 ANGPT4 KCNJ13 SPAG11A BECN1 COL19A1 CSTB HSD17B1 KNDC1 CRK IL7R ARL6 NOM1 PTS MYL12A UROS PVALB HSP90B1 NUP98 POLA2 S100A12 SRSF4 FUT1 COX17
CCL20 BTNL9 RASSF1 PSG5 KL MME SPAG11B KIF1A PTER SLC2A4RG MAP4 GSR ACKR3 OGA PNN HRG URI1 SLC6A11 CALU CMAHP ZNF484 ZC3H12A MYBPC1 RBSN DBT
TYMS CBS FRG1 LTO1 PKN3 ATF3 SULT2A1 FXR1 SERPINA6 SERF1A SERF1B CAVIN1 ELP2 RBMS1 IFNB1 TUSC2 GALC ARHGEF2 SERPINF2 PPP2R2A SLC6A8 SSH2 ITIH4 GPC1 TXNDC17
SPTA1 CST3 RAB2A RTN4R CUL4A TRIM22 MAPK7 EMG1 RTN2 MAPK12 CD47 CS CTSG ZNF395 COPA CRH GHRL PSMD7 TLE2 IFI16 XAF1 SYMPK TOLLIP DDX21 FGD5
HSD11B2 SMARCD1 CYP1A1 MGAT4C FOXP3 CCR8 ANGPTL7 NAGLU CD177 ST8SIA6 ENPP6 PLA2G12B CA4 EGF BORA ASS1 PTBP3 CALM3 CALM2 CALM1 FXR2 RPL7A MAGED1 SHBG MLXIP
ARHGAP29 ADAM15 TNNT1 STX1A RHCE ADAM17 HLA-E RHOB HDAC7 PDZD4 SERPINA5 PI3 ACE2 SERPINB1 ABCA6 PCDH1 POLR2A SLC6A19 IL33R TFCP2 PDE3B CD151 HPSE NACA3P CFL2
UCP2 ERN1 NUCLEOLIN G6PD SEMA3G RENBP IFNLR1 HDAC5 RAG1 NOX1 CXCL3 EGFL8 NPPC ITM2A FCN3 TSPAN15 RNASE4 TSPAN14 ECSIT CCL23 GGT1 PIAS3 ATG13 ATF4 PRDX4
SERPINA12 ZNF83 KCTD10 LRRTM4 WTAP TAC1 CYP1B1 PRICKLE2 ZFPM1 GYPA NFE2L3 MLPH AKR1B1 KLRC1 CSHL1 CHST2 IL15 AMT KCNN4 CDON PPOX PLAAT5 CCNB1 MADD KRIT1
LAIR2 NFAT5 KLRB1 ANXA7 SNX24 CA6 ROCK2 TICAM2 CA1 SDK1 CHEK1 GBP1 SCNN1D SEC63 ARHGAP35 HES2 RFXANK HECA PRKD1 ZNF85 SLC7A11 ZMYND8 OTOA CD69 SLC20A2
MBNL2 PTK2 ITGBL1 BRMS1 LRPAP1 IL27RA GNAI3 CFAP74 SLC7A7 BRMS1L FLT3LG ZAP70 LTA OPHN1 EEF1A1P6 S100A13 LPAR2 MIR31 PLA2G10 LGALS14 IL2RG CLSTN1 RYK XCL1 SLURP1
GPR37 MAP1LC3B2 ANO5 RAB18 CYSLTR1 EMD TUBE1 CD27 IFI6 SAMD11 PRICKLE1 NUDT6 SLC7A6 RHOJ IGFBP4 GCHFR OR10A4 SLC25A16 DOHH NOSTRIN PGK1 VNN1 OR4F29 ADIPOR1 SPHK2
RNF138 RCAN1 CDH19 RPSA CCS EML1 ITIH2 ZDHHC8 KRT33A SUSD6 EPS15 MAN1C1 CASK GNA15 ATF6 SERPINA7 FCER1A ABCB1 KAZALD1 CDC42EP1 NFKB2 SAA4 KRT37 GNA11 NCKAP5
EEIG1 SERPINA4 ZC3H12C CCR7 C1QC H2AX TMEM53 PLCB4 STK25 DIABLO IL7 MPL RSPO3 UBTF CCL16 RAB39B ZCCHC10 RMC1 CCN3 RNASE2 WDR20 AQP3 HLA-DQB3 GP1BA SLC7A4
IRF1 DNPEP SNRK CLCN7 GLO1 HRH1 EVPL SRRM1 ITGB7 PTPRB DCTN2 ANGPTL3 CLDN11 GDF15 BMX SMPD3 KLK1 ANTXR1 MYC BIRC3 IMP3 AURKAIP1 SEMA6D ENHO MARCHF7
NPC2 MYBPC2 IL1RN DUSP4 PPP3R2 VIL1 BEND3 ABO RIPK3 ARF3 RAMP1 TGIF1 TSC22D3 ITIH1 HMCN1 ANLN TRAF1 GSTM1 P2RY6 CDC27 MCM7 SULF1 NAGA MYBL1 AGAP2
RPA1 MALL TSPAN33 RAP1A RARRES1 RAMP2 IRF6 FER SLC6A6 ZNF444 MUC4 FXYD5 EEF1A1 LOXL1 SETD1A SNAP91 ABL2 TLR6 ENOX1 TNFRSF6B PTK2B BCL6 GOT1 CD109 HBB
COBL RAD9B MCCC1 CYP1A2 C1QB SERPINF1 CHMP2A SLC6A3 FANCL ITLN1 MTA3 NKIRAS1 STX1B CSF3 KAT5 PARM1 IGF2BP3 PSG9 FPR2 EEF1D CARD17P NBPF10 P2RX1 F11R PPIG
GTF2I ATG5 PAK1 PPP5C PPP3CC ABCE1 PHACTR1 RND3 AIFM1 TNFRSF12A PPP2CB OR10R2 COL4A1 RELB PHB2 CYGB NAGPA CD1E HADHB RXFP2 FHL1 DUSP16 GIPR HPR GPM6A
AGPAT2 SPAM1 GZMB HEXIM1 MIF ADA PPEF1 VASH1 HP DDA1 SIRT6 FADD RECQL5 BOK CTLA4 RDX PPP1CB PRKCA CFL1 PIGG POU4F2 SOCS1 SHMT2 AIF1 ATP2C2
TNFSF4 KLHL2 KRT6B PKN1 ANXA1 NEU3 L3MBTL1 CACNA1H PLA2G2A HAMP MIR210 MAN1A2 NCR1 CDCA8 ARPC3 TLR1 FGF21 PPP3CB OGT PPM1B PDE3A IL2RA BTN2A1 FHIT HLA-DRB4
NDC80 BCL10 KCNG2 H1-3 ISM1 HAT1 STAB1 EIF4E CCR1 HLA-DRB1 ATP5MK UGCG TRIB3 CCR6 FARSB PML PZP FOXS1 MAP2K4 PPP1CC TNXB PRKAR2B FOXD4 TRPC1 NAAA
LVRN MAP1LC3B IRAK1 AAAS OR10K1 CSK MAPK11 CSN3 AMOT PPP1R14A STOX1 KLRK1 PRDM10 COG2 SYNCRIP FXYD1 CD207 ZNF146 NDRG1 ZNF71 SEPTIN11 MYD88 PPP3CA GSTT4 TFAM
LGALS3BP VAT1 GSTT1 EEA1 KIR3DL2 ITIH3 GCLM MS4A2 PNMA2 CHST4 MMP19 THRAP3 CEP104 LAG3 SET CLC ANXA8 PKM WDR19 ARMCX2 NFE2 FAF1 RHEBL1 GPHRB ITM2B
PSMB5 PDE4D SSH1 CLEC11A WARS1 FARS2 FCGR1A ARHGEF12 RAB30 TNXA DMTN ADD2 ZNF580 IL6R TNFRSF18 TIRAP KLRC2 RIPK4 H4C3 H4C2 H4C1 H4C6 H4C5 H4C4 H4C12
H4C11 H4C9 H4C8 H4C15 H4C14 OTOL1 TRADD H4C13 PDLIM7 H4C16 TIMP4 EXTL3 SECISBP2 ARSH TLR9 SELENOF HBZ ABCD2 LRP4 TMBIM4 PAPLN CD1C ADORA2B MYH10 GRSF1
SPARCL1 FZD5 TBX21 RPL36 PKLR LINGO2 TERF1 KMT2A GTPBP2 GRN KAT7 TGFBRAP1 MCEMP1 ALPK3 IGKC AHNAK HJV GPRASP1 KCNJ8 KIR3DL1 FASTKD2 TRIM36 EPX PTPRO TEAD1
PKD1L1 POLD1 RWDD2B NAT1 TTR VGLL4 FOLR1 EPDR1 ARRDC1 TDRD5 LRRTM3 SFXN1 SULT1E1 CCL4 ADAT1 HBD DPF3 SIAE PEG10 RPTOR DISP1 NCOR1 RAG2 CCL17 PLAGL1
HMBS AKAP10 HLA-DQB1 NELL2 BCL2L11 CYP17A1 LAMA1 FUCA1 CALHM2 FCN1 RBP7 ADCY2 SMARCD2 ST20 RASGEF1B CHST11 PAXIP1 TUBG1 PEG3 PPBP FBXW2 HLA-DRB5 SGCB UTRN SARDH
GNAI2 CD1A SLCO4A1 ORMDL2 MTMR1 GNG10 UBR5 GLRX2 INCENP CDIPT HSPB2 EMCN TRAC PI16 TLR8 KIR2DL1 NDUFV1-DT APCS TNFSF9 ACBD6 STX3 MATK IL3RA EPB41L4A SLCO1C1
WBP1L LSM10 RERE TCOF1 PLXNA3 PLEKHN1 RASD1 LBR ABLIM1 CA3 IFNGR1 SNRNP200 NFATC2 FCER2 AFF3 HSP90AB1 IFT140 NSG2 OSTC ITPR3 TPH1 ABCD4 CLMN PRR16 CBFB
MELTF CCNH FBXO3 ERCC1 SCG5 HLA-DPA1 SIKE1 CDS2 FAT1 RPS6KA6 NSUN5 ADGRG3 HLTF TP53INP2 STAT4 TMEM119 NOCT NTSR1 TNFAIP6 ABCC8 MKRN2 MEP1B SNAPC1 EFEMP2 GPX3
B4GALT1 PPFIA1 SLC16A4 NUAK2 CHRNG TLR7 HOXC12 PCGF1 ORMDL1 RXRG CMKLR2 IL9R YAF2 MDFI RNASET2 CXCL6 GABRB1 ITPR1 TNK2 TLE5 DRD3 MASP2 MCL1 IFT172 RPS4Y1
TRAPPC9 ANKRD17 IL36A P2RY11 PPAN-P2RY11 TNFAIP2 GPD1 KEL LRRTM2 MRAS PRDM5 CHD1L SLC16A3 TLR5 CDKN2C LZTS2 ZKSCAN7 TRIM13 IL16 IGF2BP1 ABL1 CXCR3 ST8SIA3 MCM4 COLEC12
CD276 SLC8A1 ADAM28 NUP155 KCNE5 PAX5 DHFR TPSAB1 NCOA1 ETV6 MIR27B CCL4L1 TPM2 FBXO44 ACD GAD2 PXDN SGCG WRNIP1 TEAD3 BCL11A KRT77 PPIP5K1 ADGRF1 BCR
ACKR5 SLC46A1 LRRTM1 GAST MKKS MYO1D INHBE RBMS3 SERPIND1 NLN KIR2DL2 HES4 TSPAN3 CAV3 CD48 AGO3 TPSB2 ITGA7 MAPK9 OSBPL5 CASP5 DNASE1L3 NKX1-1 PEX10 PCOLCE2
GIMAP1 MIR184 CCL22 MFNG SH2D1A RBMXL1 MRC1 AOPEP GDF10 TOB1 TRH HRC ALOXE3 FLAD1 CDH15 RBP4 FOSL2 POU2F3 BTAF1 MT1B MYCL UGT1A6 DFFB COMT IER2
KIRREL1 CFP ATG4C PUM3 TENM2 PLA2G12A TSPY3 TSPY10 SLC27A4 SLC26A2 CSRP3 MTMR11 HSF4 ADRA1B NLRP3 SRSF5 C19orf48P NDUFS2 CCNA2 LRRC38 BHLHE41 TTPA CSF3R MLLT3 DCT
DAPK2 SLC6A2 OVOL2 CTBP1 APP HMGN2 EFNA5 PRG3 NPPB PRKCG DBX2 SLC52A2 PGLYRP1 IP6K2 RFX4 KCTD15 IGHJ6 LTC4S RPP21 TBXT PSMD4 SHROOM3 CD3G ADA2 CDC6
SGCE B3GNT7 CIITA XAB2 ADAT3 GLIS2 GNA14 GABARAP CSF2RA PTGFR TRIM37 KIF1B IFT57 RORA CCL3L1 CHEK2 FBXW11 CFB NNAT NSUN2 NPR2 PON1 CAPRIN2 HSD17B1P1 LPGAT1
PTBP2 TCEA1 SCRG1 B3GAT2 RFX3 AQR RBBP6 INHBC FOXN3 NPM2 MT1H SVEP1 PSMD10 HNRNPH2 GAMT CHRNB1 RBMX REEP1 SOCS2 AHRR CTBP2 EIF3A CHRND RRS1 RPL34
STMN1 KRT83 APOA2 SIX6 CCL4L2 ZC3HC1 FOXB1 TES SFTPD CASQ1 MARS2 MCM3 CD160 CSPG5 CCL19 ARHGAP45 VWCE FHL2 GATM KMT2B SEM1 NEURL1 TSR1 NPY MORC1
RBM25 ORMDL3 PLS3 CHD1 UPF3B FPGS FCRLB FES RFX1 SPTB IGHA2 IKZF3 SAA1 HLA-DMA CABIN1 PTPN1 PRPF18 HAS3 DLX4 MSN VSTM1 PIGT MMRN2 BRS3 CDH20
INSM2 HPRT1 IGLV2-8 GLRB NOP2 LIN52 TSLP GALT IDS MYH2 PDE5A ARPP19 IGLV7-43 PRMT7 OXCT1 MYH1 FANCD2 F13A1 ZPBP2 UGT1A1 IPPK HLA-DRB3 BUB1B GAL CDC42BPA
GSTP1 ARHGEF16 RNF112 TNN B4GALT2 ZFP64 CFDP1 GC ATF2 SLC45A2 EYA4 TOP2A RARA AVPR1A IL4R RNF11 FBXO5 TDG PRIMA1 GBA1 GYPC B3GALT4 MICA SLCO1B1 ADSS2
SOD3 AKT3 RAB8A NPHS2 C7 FGF12 MED12 EPAS1 GGTLC2 GAS7 CES1 MTARC1 GSTT2 BEST3 OAT FAT3 HBQ1 MAOA TMEM45A STOML3 EDAR RBPJL PIP MIR4315-2 MIR4315-1
IGLV2-14 NT5C ADGRV1 DDX19B BLVRA TMEM176A VEGFD FBXW7 ALDH1A1 SEPTIN1 LIMK2 WIPF1 UHMK1 BIN1 AMER3 NR4A3 ZMYM3 MYO1G GSTT2B DNAJB6 MOSPD3 BNIP3L TRIM8 KCNIP4 HSD17B11
TMX1 ESD GPC6 ADAMTS14 NDE1 ADCYAP1 MT1M CACNA1B HCK TCN1 POU3F1 VAMP4 LARS1 MTBP CRHBP MGMT MIR9-1HG IQGAP2 UFD1 CLEC4C FBLN5 THRSP GNPTG MBNL1 UIMC1
MYBPC3 LILRA1 PPP4C PKD1P6 ETV3 PKHD1 TNS1 EGLN3 MYOZ1 NKD2 DYNC1LI1 MIR217 MBP HFE COL9A3 BIRC7 CRISPLD2 ZNF217 DPPA4 ADO HSD11B1 LPCAT2 CRIP2 CRTAM SARS1
SYK LAP3 MIR148B IGHV1-69 IL4I1 PLCB2 KDM2B IYD PPP1CA AS3MT MED8 MAB21L1 LST1 RARRES2 ARL2 IRF7 SLC35C1 AADACL3 SGCD S100A8 YPEL1 ICAM4 BNC2 UBE2B CLEC3B
MYO5A KIDINS220 KRT36 FCGR2B CLEC4D PKP4 SLC2A2 FKBP1A IGLL5 NLRP10 CCL8 TBR1 FBXO17 TRPM7 RRAD KIF5C DDIT4 CXADR CARS1 MAPKAPK2 JAKMIP1 PELO TNNI2 FMNL2 JAK3
CXCR6 EPB42 RAC2 AIRE BTBD1 APC MPZL1 PTGES3 MAGEC1 CELF2 CASS4 JAM3 VAX1 PCDHGA10 GNL3 NUAK1 ANXA4 FUT9 CAND2 NDUFAB1 USH2A RTN4 CAMKV PIM2 YBX1
MAP2 HHAT ABRA FLNA FBLL1 ALYREF LINC00207 PMEPA1 DIO3 ST13 NTRK2

Gene list: mesoderm
Middle of the three germ layers, gives rise to the musculoskeletal, blood, vascular and urinogenital systems, to connective tissue (including that of dermis) and contributes to some glands. (BRENDA Tissue and Enzyme Source Ontology, BTO_0000839)
